Organism: Drosophila melanogaster
Source: Alliance of Genome Resources disease annotations
Evidence codes: IEA electronic annotation

Associated genes (4):
- CG43366 (uncharacterized protein): marker via orthology, IEA based on SERPINF1 (Hsa)
- ItgaPS4 (Integrin alphaPS4 subunit): implicated via orthology, IEA based on ITGA2 (Hsa)
- scb (scab): implicated via orthology, IEA based on ITGA2 (Hsa)
- Spn85F (Serpin 85F): marker via orthology, IEA based on SERPINF1 (Hsa)

Disease: venous tributary occlusion of retina
An obstruction occurring within any of the branches of the central retinal vein.
Identifier: DOID:13514
Synonyms: branch retinal occlusion; Branch Retinal Vein Occlusion; Branch retinal vein thrombosis; BRVO; BRVT; BVO
Parent terms: is a retinal vein occlusion; is a retinal vascular occlusion
